Organism: Xenopus laevis
Source: Gene Ontology annotations
Aspect: biological process
Evidence codes: IEA electronic annotation; IMP mutant phenotype

Genes annotated directly (4):
- ankrd11.L (ankyrin repeat domain 11 L homeolog): acts upstream of or within, IEA
- ankrd11.S (ankyrin repeat domain 11 S homeolog): acts upstream of or within, IEA
- cdr2.L (cerebellar degeneration related protein 2 L homeolog): acts upstream of or within, IMP PMID:33819264
- polr3e.L (polymerase (RNA) III (DNA directed) polypeptide E (80kD) L homeolog): acts upstream of or within, IMP PMID:33819264

GO term: face development
The biological process whose specific outcome is the progression of a face from an initial condition to its mature state. The face is the ventral division of the head.
Identifier: GO:0060324
Parent terms: is a animal gross anatomical part developmental process; part of head development
